regulation of lymphoid progenitor cell differentiation
Rattus norvegicus, Gene Ontology annotations

Any process that modulates the frequency, rate or extent of lymphoid progenitor cell differentiation.

Identifier: GO:1905456
Parent terms: is a regulation of hematopoietic progenitor cell differentiation
Regulates: regulates lymphoid progenitor cell differentiation
Child terms with annotated genes: negative regulation of lymphoid progenitor cell differentiation (4); positive regulation of lymphoid progenitor cell differentiation (3); regulation of pro-T cell differentiation (1); regulation of pro-B cell differentiation (8)
Aspect: biological process
Evidence codes: IEA electronic annotation; ISO sequence orthology

Genes annotated directly (1):
- Ankle1 (ankyrin repeat and LEM domain containing 1): involved in, IEA; ISO

Further genes annotated to more specific terms (11):
Pcid2, Sos2, Notch1, Nudt21, Hes1, Flcn, Zbtb1, Fnip1, Sos1, Znhit1, Hes5
